Organism: Homo sapiens
Source: TransmiR v3, literature

Activated microRNAs (13):
- hsa-mir-1204: PMID 24256616
- hsa-mir-1246: feedback loop; PMID 22751441
- hsa-mir-133b: PMID 24594999
- hsa-mir-144: H1299, ChIP, Luciferase reporter assay; PMID 35459267
- hsa-mir-200a: PMID 21917857
- hsa-mir-200b: PMID 21917857
- hsa-mir-202: PMID 24256616
- hsa-mir-205: PMID 22949650, 23239884
- hsa-mir-27a: UM-SCC-22A, ChIP, Luciferase reporter assay; PMID 31124563
- hsa-mir-34a: PMID 24256616
- hsa-mir-429: PMID 21917857
- hsa-mir-451: H1299, ChIP, Luciferase reporter assay; PMID 35459267
- hsa-mir-944: PMID 26202967

Repressed microRNAs (7):
- hsa-mir-19a: H1299, Luciferase reporter assay; PMID 33748140
- hsa-mir-138-2: PMID 22228303
- hsa-mir-130b: feedback loop; PMID 22228303
- hsa-mir-193a: PMID 21436470
- hsa-mir-181b-1: PMID 22228303
- hsa-mir-181a: PMID 22228303, 22356768
- hsa-mir-155: feedback loop; PMID 22797073, 28418858

Regulated microRNAs, direction not stated (3):
- hsa-mir-374a: PMID 22356768
- hsa-mir-519a: PMID 22356768
- hsa-mir-630: PMID 22356768

Transcription factor: TP63 (tumor protein p63)
